Organism: Drosophila melanogaster
Source: Gene Ontology annotations
Aspect: cellular component
Evidence codes: IEA electronic annotation

Genes annotated directly (1):
- CG9240 (uncharacterized protein): part of, IEA

Further genes annotated to more specific terms (5):
- Spase25 (Spase 25-subunit)
- Spase22-23 (Spase 22/23-subunit)
- twr (twisted bristles roughened eye)
- Spase12 (Spase 12-subunit)
- CG11110 (uncharacterized protein)

GO term: serine-type endopeptidase complex
A protein complex which is capable of serine-type endopeptidase activity.
Identifier: GO:1905370
Parent terms: is a serine-type peptidase complex; is a endopeptidase complex
Child terms with annotated genes: signal peptidase complex (4); mitochondrial inner membrane peptidase complex (2)
